Organism: Homo sapiens
Source: ChEA3 tissue library, pancreas
Content: genes co-expressed with the factor in samples of this tissue

Co-expressed genes (300):
RP11-627K11.3, PCSK4, CTD-2275D10.2, RP11-49I11.2, OPTC, RP11-86K22.1, ANKRD20A5P, PLA2G2A, RP11-241F15.5, ASLP1, OPLAH, ASPSCR1, FXYD4, RPS26P45, RP11-461G12.2, C9orf50, SLC22A11, SPATC1, CEP152, CTD-2026D20.3, RHOT1P1, NFE2L3P1, RP11-597M17.3, OR7E41P, CKMT2,
TBC1D3K, CC2D1A, POGLUT2P1, MSLNL, IL3RA, RNF43, NANOGP7, CYP4F35P, SLC35E3, CTA-313A17.2, RP11-666F17.2, RPL7L1P3, MIR1199, SPDYE4, POLR3GP1, RP11-374M1.9, GRID2IP, WFDC9, ZNF517, TLX1, ANKRD20A1, EVPLL, STAG3L1, NOTUM, CTA-963H5.5,
RP1-85D24.2, KRT18P5, RP11-213G2.5, SYT10, STAG3L3, CARD14, ELOA3P, AP000347.4, KRT8P39, ATP6V0CP1, GAK, RP11-195B21.3, RP11-709A23.2, SLC6A21P, SLC26A9, AP000347.2, AC003989.3, ESPNP, BDH1, STAG3L2, YBX2, ANKRD20A4P, CTA-313A17.5, ONECUT3, KLK15,
C1GALT1P1, QRICH2, RP11-84A14.6, CTC-398G3.1, DOC2A, TIPE1, MIPEPP1, RAB11AP2, OXER1, CYP2C58P, CACNG8, SPDYE8, ATP5F1EP1, CCDC183, RBBP8NL, POM121L6P, IGHV3-6, MST1P2, RP11-356I18.1, ARHGAP11B, CR848007.2, GOLGA8A, GARIN1A, NUCLEOLINP1, ZNF877P,
OR2G1P, MUC2, CTC-281F24.5, DUSP18, ZNF653, ESCO1, SP5, RPSAP16, NXPH4, SCARA5, ESRRA, C17orf78, ASTL, UBE2FP2, CASP16P, RABL6, EPHB3, MTCO3P43, FUT2, CCL25, TSPAN16, ADAT3, P2RY11, PRSS48, FOSL1P1,
ABO, CROCCP2, CABIN1, MST1, RPL31P58, RP11-359B20.1, RP11-160N1.11, RNASE10, AKR7L, CCDC78, FARP2, YRDCP1, WASF1P1, CDX1, KCNQ1, RP11-77K12.7, GOLGA2P4, ZNF785, TRABD2A, NUTM2G, PLA2G2E, BOLA3P3, XPNPEP2, CHST12, PHGR1,
NOS2, MPST, TMPRSS5, GATD1, OPA3, DACT2, PLA2G4F, C19orf25, AC005077.8, RP11-974F13.5, ANKRD20A7P, DDX11, RPL7P14, ANO9, PRR5, MYO1A, OR10A2, METTL21A, EIF4HP2, RBMY2TP, IGHV3-22, CHEK2P2, CLUH, RABEP2, RP3-449O17.1,
RP11-759F5.1, RDH13, ANKRD9, CES2, RP11-597M17.2, APBA3, PIF1, RP11-995C19.2, INSL3, RP11-281B1.2, MBD3, TRPV1, OR6L2P, MAP2K7, EIF5AP3, PABIR3, SERHL2, MRGPRX3, SLC2A11, ATG4D, TIMM44, HAAO, ZNF500, C15orf40, SLC26A6,
KRTAP5-1, IDUA, HOOK3, RP11-231C14.6, ZFC3H1, SNX29P2, QTRT1, PDE4A, TUBA3D, AL691477.1, ANGPTL8, PBX4, STRC, SRGAP1, TMPRSS9, RNPC3, IGHV3OR16-9, RPSAP51, AC017081.1, AC017081.3, CCDC159, CYP2T3P, EPN1, KIFC2, INO80E,
HAGHL, TMEM150B, YTHDF1P1, PEX26, SEMA3B, GRIN1, MISP, OR2H5P, NOXA1, ABC7-42404400C24.1, MALRD1, GRTP1, GABPB2, C8G, PIGL, AC010086.1, MPND, SPRN, DNAAF1, TTBK1, IGHV3-30, SULT1A3, NAPSA, RP11-287J9.1, RTKN,
OR2AO1P, PDCL3P5, SMYD4, TRIM73, RP11-635N19.2, TRMU, AC110299.5, STRCP1, RP11-792A8.1, LLGL2, ADCK5, MTND5P28, IGHJ4, SPDYE10, OR6V1, CYP2W1, TSLIG3C, STK11, FCGRT, ARHGEF38, AC007000.10, POLRMT, SPDYE11, IGKV2-40, RP1-47A17.1,
IGHV3-20, MUM1, FOXC1, ICOSLG, RAD50, TMEM143, RRP7BP, KDM4B, RILPL1, TSEN54, CEP131, DGAT1, CATSPERG, SPPL2B, C2orf81, CACNB4, ANKRD36B, CRACR2B, GTF2IRD2, ZNF511-PRAP1, FBXW12, FRMD1, USP8, MFSD12, SMARCA4

Transcription factor: EMX1 (empty spiracles homeobox 1)
